GO term: negative regulation of mast cell cytokine production
Species: Bos taurus
Database: Gene Ontology annotations
Description: Any process that stops, prevents, or reduces the frequency, rate, or extent of mast cell cytokine production.
Identifier: GO:0032764
Synonyms: down regulation of mast cell cytokine production; down-regulation of mast cell cytokine production; downregulation of mast cell cytokine production
Parent terms: is a negative regulation of cytokine production involved in immune response; is a regulation of mast cell cytokine production
Regulates: negatively regulates mast cell cytokine production
Aspect: biological process
Evidence codes: ISS sequence or structural similarity

Genes annotated directly (1):
- BCL6 (BCL6 transcription repressor): involved in, ISS PMID:15950739
